Immunodeficiency due to MASP-2 deficiency
Homo sapiens, Orphanet rare diseases and associated genes

Immunodeficiency due to MASP-2 deficiency is a rare, genetic immunodeficiency due to a complement cascade protein anomaly characterized by low serum levels of MASP-2 and a variable susceptibility to bacterial infections (e.g. pulmonary tuberculosis, pneumococcal pneumonia, skin abscesses and sepsis), and autoimmune diseases (e.g. inflammatory lung disease, cystic fibrosis, systemic lupus erythematosus). In many cases it remains asymptomatic.

Identifier: ORPHA:331187
Parent terms: is a Rare immune disease with inflammatory bowel disease; is a Immunodeficiency due to a complement cascade component deficiency

Associated genes (1):
- MASP2 (MBL associated serine protease 2): disease-causing germline mutation(s), PMID:12904520
